protein modification process
Homo sapiens, Harmonizome dataset GO Biological Process Annotations 2023

The covalent alteration of one or more amino acids occurring in proteins, peptides and nascent polypeptides (co-translational, post-translational modifications). Includes the modification of charged tRNAs that are destined to occur in a protein (pre-translation modification). (Gene Ontology, GO_0036211)

Link: http://amigo.geneontology.org/amigo/term/GO_0036211
Set type: biological process
Association: gene-biological process associations from curated gene annotations
Measurement: association by literature curation

Genes (712):
SMG1, STT3A, ST3GAL6, BIRC6, WDR45, TGM1, PAK4, UBE2F, ST3GAL3, ST8SIA3, SRPK1, CAMK2A, ACVR1C, NAGPA, MTMR6, CDC42BPA, RPS6KA4, KRT1, MTMR3, FUT9, CDK20, MAK, BTRC, UCHL3, LORICRIN,
PADI4, CDK2, FUT6, PPEF1, PTPN1, STK4, MAP3K9, RUNX3, CDKL5, PHKA2, CSF2, HS3ST6, B3GALT5, MAP3K11, GLRX, GRK6, YES1, CAMK2B, LRRK2, SPRR1B, MKNK2, ST8SIA6, MAP3K6, CTDSP1, CAMK4,
HIPK2, CSNK1G2, CSK, GMPPB, STK10, MINK1, LOXL1, COPS5, GPI, B3GALT2, CCNA2, ILK, TBK1, PPP2R1A, PTPN13, PASK, ULK1, CAMK2D, CDKL3, IKBKB, PHEX, TXK, ATG12, WNK1, EIF2AK4,
CLK2, FER, SSH2, MAPK8, BCKDK, PDP1, LIAT1, ATM, PTK2B, FYN, JADE2, PTPRD, ADM2, TBP, GLYCTK, PTPRT, PPP1CC, ALOX12B, MAML1, B3GNT5, PRKACB, MMP15, WDR45B, MAN2A1, PEAK3,
CDK6, CDC25B, EPHA6, LOXL2, PRKCD, PRKCQ, PRKACA, COG3, MAPK3, BTK, ST3GAL4, TAF12, MAPK10, SERP1, CDK1, PTPN6, PTPN18, PPP2CB, TNK1, STK3, PPM1E, ROS1, TGM3, PI3, EPHA4,
CSNK1D, TSSK3, WHR1, LIPT1, FUT2, CSNK2A1, B3GALNT2, ING5, LMTK2, BAZ1B, TAF6, RNF2, EPHA3, DUSP29, PPM1D, MAP4K5, ATE1, CDK15, CTDNEP1, PTPRS, PTPRU, AURKB, TGM7, CDC14B, PPP2R5B,
ST6GALNAC2, DYRK1B, CCL11, PHPT1, PRAG1, DYRK3, IGFBP3, RB1CC1, PTPRH, TGM5, PTPRC, PRKCH, MARK1, NEK6, GSK3B, VRK1, FBXO2, INSR, MAP3K1, DCLK1, BRD2, PDP2, PRKD2, ATR, NEK7,
PTPN7, LATS1, APOA2, MAP3K5, AKT1, SUMF1, EPHA5, NPC1, SEPHS1, COPS2, LIPE, PRKAG2, TAF10, DAPK1, TRIB1, COL3A1, ST8SIA5, ARFGEF1, PDK1, NEK10, PARP1, MTM1, TGFBR2, ALG10B, CDKL4,
ATG4B, NUS1P3, PPP1CB, PDK2, SIK3, COQ8A, ABL1, CDK4, ERO1A, STK11, PPP2R2A, SBF1, MACROD2, CDK18, ANXA1, PAK3, BRAF, FBXO22, GGCX, ING4, ST3GAL1, CAMKK2, STK17A, FUT5, OARD1,
MAP3K20, TAF13, PPP4R2, PLAT, C20orf173, BECN1, QPCT, RABGGTB, PDK3, RSKR, TTL, ACVR2A, STK25, LOX, HCST, TAF4B, PEAK1, PRKAB1, FAM220BP, PIGK, DUSP5, METAP1D, PPP1CA, TESK2, FAM20C,
SGK3, STRADB, JMJD4, PTPRB, UBE2L3, WNK3, PTK6, CDKL2, STK38L, EIF2AK3, ABCA7, APOA1, MAP3K13, PTPRA, RNASEL, PRKCZ, BMPR2, CDK11B, OGA, TMEM59, DUSP26, STT3B, PTPRJ, NIM1K, USP6,
EPB42, CSNK1G3, PDCD6, UBE2M, BMPR1A, CSF2RA, PXK, UST, SNRK, SSH1, PPP4R3A, CSNK2A3, PRKCE, STK24, TIMM50, PRKAA1, CREB1, CHEK2, ALG1, STK39, PPP6C, USP25, CDK9, CHUK, PIGH,
INCENP, ADAM10, PPP2R5A, CDK8, PPP3CC, PTPRO, RNF7, LRRK1, ACVR2B, SPRR1A, MYLK3, PTEN, FNIP2, PIM2, LIMK1, GALNTL5, HIPK1, EPHA8, PORCN, POFUT3, TGFBR1, MAP4K1, UBE2D3, PRKCI, SIRT6,
UBE2L6, PTPRE, PAK1, MAP3K12, PPP2R3B, PPP2R1B, SIK1, TGM4, LMTK3, SLC35A1, PTPRM, STK26, UVRAG, PLPP6, FUT7, MAN2B1, ATG16L1, WWP2, SENP8, IRAK1, FUT4, STK17B, GSK3A, UBA7, ERN2,
MAP3K21, PIM3, EPHB6, VRK2, EPHB2, ST3GAL5, PDK4, F13B, PDGFB, B4GALT7, SPRR2E, TTBK1, AKT3, MELK, NUAK2, ATG14, DCAF1, PPM1F, JMJD7, PIK3C3, PRRT1, FKTN, TAF8, GAS6, CTDSP2,
PDPK1, JAK3, RYK, HLCS, ST8SIA4, TSSK6, WIPI1, ATG13, CDK11A, UBA3, MAST2, RPS6KA5, LARGE1, SGK2, TLK2, GNMT, PPP2CA, FN3KRP, FGFR1, SIK2, MARK2, ATG101, TAOK3, CILK1, GAD1,
GOLGA2, TRIOBP, UBE2S, STK38, ERBB2, MAPK9, GMFG, PPP4R3C, GPAA1, BIRC5, FAM220A, CDK19, DUSP11, LATS2, RARA, STK36, ACVR1, TNNI3K, DAD1, PTPN12, PRKG1, CSNK2A2, KAT7, TP53RK, LTK,
PTPN11, MAPK1, ALG1L2, MAP2K1, PDXP, PPP3R1, EPHB1, PPP4R1, TAF2, PLK4, DSP, RIPK3, PRKCB, MEAF6, PP2D1, RCE1, CCNE1, TAOK2, TPTE, BMPR1B, PARK7, PPM1M, CTSG, PIGS, BRSK1,
PTPRK, SYK, NTRK1, MTMR4, ST3GAL2, ACVR1B, GRK4, TAOK1, PPP2R5E, P3H1, WNT11, RPN2, ILKAP, AQP11, STRADA, ROCK1, ALG5, ADPRH, MACROD1, LCMT1, MAN2A2, IVL, FN3K, PINK1, UBE2D2,
MAP4K4, PRKAR1B, EPHA7, TAF1, HASPIN, KRT2, MARK3, FN1, TAF4, TRIB2, ACVRL1, PPP3CB, MAP4K2, PPTC7, DYRK2, MGAT4A, DUSP16, PPM1A, TSSK1B, NEK11, AURKA, COPS8, PTK2, CHST5, CDK5,
EPHA10, PPM1B, MAPKAPK2, HIPK3, CCL2, UBE2I, TSSK2, ARAF, BMX, PPM1L, MAPK6, MTMR7, APP, TAF5, OXSR1, ATG16L2, BRSK2, AAK1, PARP4, EPHB3, NAA80, DAPK2, TGFB2, PLOD2, PTPRR,
PLK1, FBXL2, GRK5, OGFOD1, PPP2R5C, CSTA, FAM20A, PIM1, AURKC, SERP2, PPP2R3A, METAP1, GMFB, ATG4D, LIMK2, FUT1, MTMR2, CDK3, TGM2, MGAT4B, THBS1, RABGGTA, PTPN3, SETD3, CPE,
CHEK1, CTH, ROCK2, B4GALT5, PKN1, UBA52, PDPR, MKNK1, CAMK1, ST8SIA2, IP6K3, MANBA, ATG4C, UBLCP1, AMHR2, METAP2, PAK2, DAPK3, PTAR1, CLK3, PRKDC, PRKAG1, ILF3, PGAP1, WNK2,
DDOST, FASTK, LCK, DYRK1A, PAK6, TAB1, PLK2, PTPN9, ERN1, CSNK2B, CDKL1, CDK17, FGR, TAF7, PPM1J, CHRM3, ICMT, ENGASE, PTPN22, ATG7, PRKAG3, MAST1, YWHAZ, CTDP1, IKBKE,
CDC42BPG, PPM1H, BMP2, GRK1, CDK14, TAF11, TLK1, PRKAA2, AGA, PPM1G, GCNT2, F13A1, NTAQ1, UGCG, JADE3, TAF9, WNK4, JAK2, MYOD1, ATG5, ATG10, FAM20B, CCNT1, PMM2, PRKCG,
TNIK, GRK7, RBX1, PIK3CD, TP53INP2, ALG3, NEK3, UBL4A, GRK3, CDCA8, EGLN3, PPEF2, DUSP12, SDHAF2, ST6GALNAC1, CSF2RB, PKN2, ERG, COG7, CTTNBP2NL, NEK2, PRP4K, ST8SIA1, AKT2, CDC42BPB,
ABL2, NEK1, CSNK1E, CDK16, PFDN1, NEDD8, CDC34, PRKCA, JADE1, FBXW2, CSNK1A1, FBXW11, MCRS1, PPP3CA, NEK4, MTOR, COQ8B, PPP2R5D, ATG4A, SRPK2, PRMT6, IRAK3, PKN3, PIK3R4, MEX3B,
PPP3R2, RPS6KA1, DMPK, GRK2, PIGT, SGK1, KRT10, CHST4, DAPP1, TBCK, PICK1, PTPN5, TAF3, EVPL, PTPRZ1, RHBDD1, PPP1R12A, PPP4R3B, TGFB1, NGLY1, HCK, MORC3, ZAP70, MAP4K3, JAK1,
CTBP1, CDK10, MARK4, FBXO11, LYN, MSRA, EIF2AK2, NUAK1, PTPRG, PRKG2, WIPI2, PPP5C
